negative regulation of vascular associated smooth muscle cell migration
Homo sapiens, Gene Ontology annotations

Any process that stops, prevents or reduces the frequency, rate or extent of vascular associated smooth muscle cell migration.

Identifier: GO:1904753
Synonyms: down regulation of vascular associated smooth muscle cell migration; down regulation of vascular smooth muscle cell migration; down-regulation of vascular associated smooth muscle cell migration; down-regulation of vascular smooth muscle cell migration; downregulation of vascular associated smooth muscle cell migration; downregulation of vascular smooth muscle cell migration
Parent terms: is a negative regulation of smooth muscle cell migration; is a regulation of vascular associated smooth muscle cell migration
Regulates: negatively regulates vascular associated smooth muscle cell migration
Aspect: biological process
Evidence codes: IDA direct assay; IEA electronic annotation; IGI genetic interaction; IMP mutant phenotype; ISS sequence or structural similarity; TAS traceable author statement

Genes annotated directly (24):
- MIR218-1 (microRNA 218-1): involved in, IDA (part of cellular response to vascular endothelial growth factor stimulus) PMID:21385766
- MIR638 (microRNA 638): involved in, IDA (results in movement of aortic smooth muscle cell; part of platelet-derived growth factor receptor signaling pathway) PMID:23554459
- ADIPOQ (adiponectin, C1Q and collagen domain containing): involved in, IDA PMID:12070119
- PTPN1 (protein tyrosine phosphatase non-receptor type 1): involved in, IEA
- TPM1 (tropomyosin 1): involved in, IMP (occurs in femoral artery) PMID:21817107
- MIR424 (microRNA 424): involved in, ISS (results in movement of aortic smooth muscle cell)
- MIR362 (microRNA 362): involved in, IDA PMID:28890348
- MIR223 (microRNA 223): involved in, IDA (results in movement of smooth muscle cell of the pulmonary artery; part of response to hypoxia) PMID:27121304
- BMP4 (bone morphogenetic protein 4): involved in, TAS (occurs in smooth muscle cell of the pulmonary artery) PMID:22988237
- MIR665 (microRNA 665): involved in, IDA (results in movement of aortic smooth muscle cell) PMID:29118903
- MIR21 (microRNA 21): involved in, IDA PMID:22158624
- MIR1298 (microRNA 1298): acts upstream of, IMP (part of negative regulation of vascular wound healing; part of cellular response to platelet-derived growth factor stimulus) PMID:26025955
- MEF2C (myocyte enhancer factor 2C): involved in, IGI with RNAcentral:URS000001C659_9606, RNAcentral:URS000075BB59_9606 (results in movement of aortic smooth muscle cell) PMID:26184978; IDA PMID:28799067
- NFE2L2 (NFE2 like bZIP transcription factor 2): involved in, IEA
- MIR15A (microRNA 15a): involved in, IDA PMID:23233752
- MIR137 (microRNA 137): involved in, IDA (results in movement of aortic smooth muscle cell) PMID:29016699
- MIR503 (microRNA 503): involved in, IDA PMID:21220732
- MIR182 (microRNA 182): involved in, IDA (part of cellular response to platelet-derived growth factor stimulus) PMID:28259995
- MIR214 (microRNA 214): involved in, IMP (occurs in aorta) PMID:27927633
- MIR140 (microRNA 140): involved in, IMP (results in movement of smooth muscle cell of the pulmonary artery) PMID:27214554
- MYOCD (myocardin): involved in, IEA
- PRKG1 (protein kinase cGMP-dependent 1): involved in, IDA (results in movement of smooth muscle cell of the pulmonary artery) PMID:25447536
- MIRLET7B (microRNA let-7b): acts upstream of, IMP (occurs in smooth muscle cell of the pulmonary artery) PMID:24978044
- MIR34A (microRNA 34a): involved in, IDA (occurs in aorta) PMID:26493107; IDA (part of cellular response to hypoxia; results in movement of smooth muscle cell of the pulmonary artery) PMID:27302634
